uridine catabolic process
Bos taurus, Gene Ontology annotations

The chemical reactions and pathways resulting in the breakdown of uridine, uracil riboside, a ribonucleoside very widely distributed but occurring almost entirely as phosphoric esters in ribonucleotides and ribonucleic acids.

Identifier: GO:0006218
Synonyms: uridine breakdown; uridine catabolism; uridine degradation
Parent terms: is a uridine metabolic process; is a pyrimidine ribonucleoside catabolic process
Aspect: biological process
Evidence codes: IBA biological aspect of ancestor; IEA electronic annotation

Genes annotated directly (2):
- UPP1 (uridine phosphorylase 1): involved in, IBA
- UPP2 (uridine phosphorylase 2): involved in, IEA
